Disease: pleurisy
Species: Homo sapiens
Database: Rat Genome Database disease ontology annotations
Description: A pleural disease that is characterized by inflammation of the pleura, the lining of the pleural cavity surrounding the lungs.
Identifier: DOID:10247
Synonyms: pleurisies; pleuritides; pleuritis
Parent terms: is a pleural disease; is a Respiratory Tract Infections
Child terms with annotated genes: pleuropneumonia (1)
Evidence codes: EXP inferred from experiment; IAGP association of genotype and phenotype; IDA direct assay; IEP expression pattern; ISO sequence orthology

Genes annotated directly (36):
- ADA (adenosine deaminase): ISO PMID:16860713
- ALOX5 (arachidonate 5-lipoxygenase): ISO PMID:9109363
- ANXA1 (annexin A1): ISO PMID:15784654
- BDKRB1 (bradykinin receptor B1): ISO PMID:11853231
- BDKRB2 (bradykinin receptor B2): ISO PMID:15316088; ISO PMID:9208140
- C3 (complement C3): ISO PMID:18256172
- CAT (catalase): ISO PMID:19778612
- CCL11 (C-C motif chemokine ligand 11): ISO PMID:11564646; ISO PMID:11877329
- CCL25 (C-C motif chemokine ligand 25): ISO PMID:18056919
- CCL5 (C-C motif chemokine ligand 5): ISO PMID:18672096
- CCR3 (C-C motif chemokine receptor 3): ISO PMID:17158890
- CSF3 (colony stimulating factor 3): IDA PMID:8841835
- CXCL1 (C-X-C motif chemokine ligand 1): ISO PMID:14527170
- CXCL10 (C-X-C motif chemokine ligand 10): ISO PMID:14527170
- CXCL2 (C-X-C motif chemokine ligand 2): ISO PMID:14527170; ISO PMID:21549112
- CXCL9 (C-X-C motif chemokine ligand 9): ISO PMID:14527170
- DNAH11 (dynein axonemal heavy chain 11): IAGP from ClinVar PMID:25741868
- EDNRA (endothelin receptor type A): ISO PMID:15107459
- ELANE (elastase, neutrophil expressed): ISO PMID:20860667
- ESR1 (estrogen receptor 1): ISO PMID:17035596
- ICAM1 (intercellular adhesion molecule 1): EXP from CTD PMID:11181422; IEP PMID:19714575; ISO PMID:19056932
- IL10 (interleukin 10): EXP from CTD PMID:11181422
- IL15 (interleukin 15): IDA PMID:10823416
- IL17A (interleukin 17A): treatment, ISO PMID:21898269
- IL1B (interleukin 1 beta): EXP from CTD PMID:11181422; ISO PMID:20141620; ISO PMID:20175894; 1 more
- IL1RN (interleukin 1 receptor antagonist): IDA PMID:8491511
- IL6 (interleukin 6): EXP from CTD PMID:11181422
- MPO (myeloperoxidase): ISO PMID:11577999
- NFE2L2 (NFE2 like bZIP transcription factor 2): ISO PMID:14673141
- NOS2 (nitric oxide synthase 2): ISO PMID:20141620; ISO PMID:21898269
- PLA2G6 (phospholipase A2 group VI): ISO PMID:15003994
- PTAFR (platelet activating factor receptor): treatment, ISO PMID:8395390
- PTGS2 (prostaglandin-endoperoxide synthase 2): ISO PMID:15740981; ISO PMID:20141620
- SELP (selectin P): EXP from CTD PMID:11181422; ISO PMID:21147071
- SERPINE1 (serpin family E member 1): susceptibility, IAGP PMID:23052617
- TNF (tumor necrosis factor): EXP from CTD PMID:11181422; ISO PMID:11161459; ISO PMID:20141620
